Organism: Homo sapiens
Source: MSigDB 2026.2.Hs, Human Phenotype Ontology

Members (32):
PYCR2, AFG2A, MAB21L1, HERC1, SON, MAF, MAN1B1, TTC5, MAPK1, ZEB2, POLA1, ACTB, TRMT1, EIF5A, SIN3A, FBXO11, CREBBP, POLR3A, ZFX, CHD1, SPTBN1, FRA10AC1, SLC35C1, GTF3C3, RMP64,
BPTF, CASP2, RERE, EP300, KMT2A, PPFIA3, DDB1

Gene list: HP_BROAD_EYEBROW
Broad eyebrow. Regional increase in the width (height) of the eyebrow. [PMID:19125427]
Exact source: HP:0011229
